Organism: Drosophila melanogaster
Source: Gene Ontology annotations
Aspect: biological process
Evidence codes: IMP mutant phenotype

Genes annotated directly (1):
- Atx2 (Ataxin-2): involved in, IMP PMID:29772202

GO term: positive regulation of cytoplasmic stress granule assembly
Any process that starts or increases the rate, frequency or extent of cytoplasmic stress granule assembly, the aggregation, arrangement and bonding together of proteins and RNA molecules to form a cytoplasmic stress granule.
Identifier: GO:0062029
Parent terms: is a regulation of cytoplasmic stress granule assembly; is a positive regulation of organelle assembly
Regulates: positively regulates cytoplasmic stress granule assembly
